2-amino-4-phosphonobutyric acid
Homo sapiens, Harmonizome dataset CTD Gene-Chemical Interactions

Link: http://ctdbase.org/detail.go?type=chem&acc=C012729
Set type: chemical
Association: gene-chemical associations by manual literature curation
Measurement: association by literature curation

Genes (8):
ARRB2, DLX2, GRIA4, MAPK1, MAPK3, NES, NOS2, SRC
